holoprosencephaly 4
Xenopus tropicalis, Alliance of Genome Resources disease annotations

A holoprosencephaly that has material basis in heterozygous mutation in the TGIF gene on chromosome 18p11.

Identifier: DOID:0110880
Synonyms: HPE4
Parent terms: is a autosomal dominant disease; is a holoprosencephaly
Evidence codes: IEA electronic annotation

Associated genes (1):
- tgif1 (TGFB induced factor homeobox 1): implicated via orthology, IEA based on TGIF1 (Hsa), Tgif1 (Mmu)
